Organism: Caenorhabditis elegans
Source: WormBase phenotype annotations

Genes whose perturbation gives this phenotype (14):
- dcr-1 (Death-promoting deoxyribonuclease): (RNAi) WBPaper00006308
- drh-1 (Helicase ATP-binding domain-containing protein;RNA helicase): (RNAi) WBPaper00005368
- egl-8 (1-phosphatidylinositol 4,5-bisphosphate phosphodiesterase;1-phosphatidylinositol 4,5-bisphosphate phosphodiesterase beta egl-8;Phosphoinositide phospholipase C): (allele) WBPaper00046355
- ipp-5 (inositol-polyphosphate 5-phosphatase;putative type I inositol 1,4,5-trisphosphate 5-phosphatase): (allele) WBPaper00046355
- itr-1 (Inositol 1,4,5-trisphosphate receptor itr-1): (allele) WBPaper00046355
- mes-2 (Histone-lysine N-methyltransferase mes-2): (allele) WBPaper00048539
- rde-1 (Piwi domain-containing protein): (allele) WBPaper00044603; (RNAi) WBPaper00044013
- rde-4 (DRBM domain-containing protein): (allele) WBPaper00044603
- rrf-1 (RNA-directed RNA polymerase): (allele) WBPaper00041094
- set-2 (Histone-lysine N-methyltransferase set-2): (allele) WBPaper00032309
- vsra-1 (Piwi domain-containing protein): (allele) WB:WBVar00250616
- wdr-5.1 (WD repeat-containing protein wdr-5.1): (allele) WBPaper00032309
- xol-1 (XO lethal protein 1): (allele) WBPaper00031121
- xrn-1 (5'-3' exoribonuclease 1): (RNAi) WBPaper00006308

Further genes annotated to more specific terms (176):
npp-16, mrpl-24, eri-12, prp-21, M03C11.3, sumv-2, mut-16, kle-2, pop-1, mdt-18, smg-6, F21C3.7, abt-1, hecd-1, lsy-2, pptr-1, pqn-70, rpn-10, rha-2, smg-5, E02H1.1, pgp-4, crn-2, set-25, lin-9,
cdl-1, sec-5, lin-15B, K12H4.5, marc-2, zfp-3, isw-1, Y61A9LA.10, sid-5, hrpu-2, mes-4, ncbp-2, hsp-6, sin-3, paa-1, imb-2, xpo-2, 21ur-12937, T23D8.3, nap-1, spd-5, lin-35, nrde-3, F26E4.4, tceb-3,
rde-2, npp-9, rrf-3, rab-10, ima-3, sek-3, fubl-1, tcer-1, ergo-1, vha-11, rba-1, rsd-2, sid-2, haf-6, D2096.14, ruvb-1, ehbp-1, eri-11, set-16, gfl-1, ZK1127.5, dyf-2, zhit-1, met-2, ZK1098.9,
cin-4, let-630, lin-15A, eri-5, smg-2, uri-1, tftc-5, idha-1, slc-25A42, mut-14, pro-2, skr-1, ZK1127.3, rpl-23A.2, eif-2Bgamma, mut-7, ZK1098.3, rsd-3, cth-2, ZK1098.12, zipt-11, pmp-1, T25G3.3, sumv-1, mom-2,
snr-7, smut-1, cpf-2, prp-17, alg-1, daf-2, ran-3, wht-1, ddx-15, pgp-11, zfp-1, rad-54.L2, mrp-1, mog-7, sid-3, kin-10, phf-30, elli-1, hint-1, W06E11.1, cpsf-2, Y38F2AR.25, T19B4.5, hda-3, lin-15,
mut-15, Y38F2AR.28, T24B8.7, tgs-1, rpn-12, age-1, dpy-20, wht-3, rde-3, ekl-1, mtk-1, aco-2, eri-3, eri-6, daf-7, lin-5, T23G7.2, pir-1, haf-2, eri-9, rde-8, htz-1, ints-1, rsp-7, haf-4,
eri-1, egc-1, rde-10, drh-3, sago-1, ZK1127.4, prg-1, cfim-1, gtsf-1, ego-1, znf-622, nrde-2, nasp-1, ncl-1, eri-7, sid-1, eif-2Balpha, rnp-2, ruvb-2, mfap-1, sams-3, npp-1, rde-11, ints-4, dpl-1,
rde-12

Phenotype: RNAi response variant
Animals exhibit variations in their response to gene silencing triggered by double stranded RNA (RNAi), compared to control.
Identifier: WBPhenotype:0000743
Parent terms: is a organism homeostasis metabolism variant
Child terms with annotated genes: systemic RNAi variant (5); RNAi resistant (145); RNAi enhanced (33); cytoplasmic RNAi defective (1); endo siRNA binding variant (1); nuclear RNAi defective (3); RNAi persistence variant (5); siRNA processing defective (3); exo-RNAi response variant (4); RNAi transport defective (1)
